ovarian cancer
Mus musculus, Alliance of Genome Resources disease annotations

A female reproductive organ cancer that is located in the ovary.

Identifier: DOID:2394
Synonyms: cancer of ovary; malignant ovarian tumor; malignant tumour of ovary; ovarian cancers; ovary cancer; ovary cancers
Parent terms: is a female reproductive organ cancer; is a endocrine gland cancer; is a Ovarian Neoplasms
Child terms with annotated genes: ovary epithelial cancer (88); ovarian germ cell cancer (1); granulosa cell tumor (17); dysgerminoma (6); hereditary breast ovarian cancer syndrome (5)
Evidence codes: IEA electronic annotation; TAS traceable author statement

Associated genes (148):
- Abcb1a (ATP-binding cassette, sub-family B member 1A): marker via orthology, IEA based on ABCB1 (Hsa)
- Abcb1b (ATP-binding cassette, sub-family B member 1B): marker via orthology, IEA based on ABCB1 (Hsa)
- Akt1 (Akt serine/threonine kinase 1): implicated via orthology, IEA based on AKT1 (Hsa)
- Ang (angiogenin, ribonuclease, RNase A family, 5): marker via orthology, IEA based on ANG (Hsa)
- Ang2 (angiogenin, ribonuclease A family, member 2): marker via orthology, IEA based on ANG (Hsa)
- Ang3 (angiogenin, ribonuclease A family, member 3): marker via orthology, IEA based on ANG (Hsa)
- Ang4 (angiogenin, ribonuclease A family, member 4): marker via orthology, IEA based on ANG (Hsa)
- Ang5 (angiogenin, ribonuclease A family, member 5): marker via orthology, IEA based on ANG (Hsa)
- Ang6 (angiogenin, ribonuclease A family, member 6): marker via orthology, IEA based on ANG (Hsa)
- Angpt1 (angiopoietin 1): marker via orthology, IEA based on ANGPT1 (Hsa)
- Anxa7 (annexin A7): marker via orthology, IEA based on ANXA7 (Hsa)
- Apc (APC, WNT signaling pathway regulator): implicated, TAS (Apc<tm1Rsmi>) PMID:24474556
- Apex1 (apurinic/apyrimidinic endonuclease 1): implicated via orthology, IEA based on APEX1 (Hsa)
- Apob (apolipoprotein B): implicated via orthology, IEA based on APOB (Hsa)
- Aurka (aurora kinase A): implicated via orthology, IEA based on AURKA (Hsa)
- Bard1 (BRCA1 associated RING domain 1): implicated via orthology, IEA based on BARD1 (Hsa)
- Brca1 (breast cancer 1, early onset): implicated via orthology, IEA based on BRCA1 (Hsa)
- Brca2 (breast cancer 2, early onset): implicated via orthology, IEA based on BRCA2 (Hsa); IEA based on BRCA2 (Hsa), brca2 (Dre)
- Calr (calreticulin): marker via orthology, IEA based on CALR (Hsa)
- Camk2n1 (calcium/calmodulin-dependent protein kinase II inhibitor 1): implicated via orthology, IEA based on CAMK2N1 (Hsa)
- Cbs (cystathionine beta-synthase): implicated via orthology, IEA based on CYS4 (Sce)
- Ccn2 (cellular communication network factor 2): marker via orthology, IEA based on CCN2 (Hsa)
- Ccng1 (cyclin G1): implicated via orthology, IEA based on CCNG1 (Hsa)
- Cd59a (CD59a antigen): implicated via orthology, IEA based on CD59 (Hsa)
- Cd59b (CD59b antigen): implicated via orthology, IEA based on CD59 (Hsa)
- Cd82 (CD82 antigen): marker via orthology, IEA based on CD82 (Hsa), Cd82 (Rno)
- Cd9 (CD9 antigen): marker via orthology, IEA based on CD9 (Hsa)
- Cdh1 (cadherin 1): implicated via orthology, IEA based on CDH1 (Hsa)
- Cdh13 (cadherin 13): implicated via orthology, IEA based on CDH13 (Hsa)
- Chi3l1 (chitinase 3 like 1): marker via orthology, IEA based on CHI3L1 (Hsa)
- Cldn13 (claudin 13): implicated via orthology, IEA based on CLDN4 (Hsa)
- Cldn4 (claudin 4): implicated via orthology, IEA based on CLDN4 (Hsa)
- Comt (catechol-O-methyltransferase): implicated via orthology, IEA based on COMT (Hsa) | marker via orthology, IEA based on COMT (Hsa)
- Crkl (Crk like proto-oncogene, adaptor protein): marker via orthology, IEA based on CRKL (Hsa)
- Ctnnb1 (catenin beta 1): implicated, TAS (Ctnnb1<tm1Mmt>) PMID:21860425 | implicated via orthology, IEA based on CTNNB1 (Hsa)
- Cyp19a1 (cytochrome P450, family 19, subfamily a, polypeptide 1): implicated via orthology, IEA based on CYP19A1 (Hsa)
- Ddr1 (discoidin domain receptor family, member 1): marker via orthology, IEA based on DDR1 (Hsa)
- Ebag9 (estrogen receptor-binding fragment-associated gene 9): marker via orthology, IEA based on EBAG9 (Hsa)
- Eef1a2 (eukaryotic translation elongation factor 1 alpha 2): implicated via orthology, IEA based on EEF1A2 (Hsa)
- Efemp2 (epidermal growth factor-containing fibulin-like extracellular matrix protein 2): marker via orthology, IEA based on EFEMP2 (Hsa)
- Egf (epidermal growth factor): marker via orthology, IEA based on EGF (Hsa)
- Erbb2 (erb-b2 receptor tyrosine kinase 2): implicated via orthology, IEA based on ERBB2 (Hsa)
- Ercc1 (excision repair cross-complementing rodent repair deficiency, complementation group 1): marker via orthology, IEA based on ERCC1 (Hsa)
- Esr1 (estrogen receptor 1 (alpha)): marker via orthology, IEA based on Esr1 (Rno)
- F2 (coagulation factor II): marker via orthology, IEA based on F2 (Hsa)
- F7 (coagulation factor VII): marker via orthology, IEA based on F7 (Hsa)
- Fanca (Fanconi anemia, complementation group A): implicated via orthology, IEA based on FANCA (Hsa)
- Fas (Fas cell surface death receptor): marker via orthology, IEA based on FAS (Hsa)
- Fermt3 (fermitin family member 3): marker via orthology, IEA based on Fermt3 (Rno)
- Fgf1 (fibroblast growth factor 1): marker via orthology, IEA based on FGF1 (Hsa)
- Fgf2 (fibroblast growth factor 2): marker via orthology, IEA based on FGF2 (Hsa)
- Fgf7 (fibroblast growth factor 7): marker via orthology, IEA based on FGF7 (Hsa)
- Ghrh (growth hormone releasing hormone): marker via orthology, IEA based on GHRH (Hsa)
- Gsta1 (glutathione S-transferase, alpha 1 (Ya)): implicated via orthology, IEA based on GSTA1 (Hsa)
- Gsta13 (glutathione S-transferase alpha 13): implicated via orthology, IEA based on GSTA1 (Hsa)
- Gsta2 (glutathione S-transferase, alpha 2 (Yc2)): implicated via orthology, IEA based on GSTA1 (Hsa)
- Gsta3 (glutathione S-transferase, alpha 3): implicated via orthology, IEA based on GSTA1 (Hsa)
- Gsta5 (glutathione S-transferase alpha 5): implicated via orthology, IEA based on GSTA1 (Hsa)
- Gstp1 (glutathione S-transferase, pi 1): implicated via orthology, IEA based on GSTP1 (Hsa)
- Gstp2 (glutathione S-transferase, pi 2): implicated via orthology, IEA based on GSTP1 (Hsa)
- Gstp3 (glutathione S-transferase pi 3): implicated via orthology, IEA based on GSTP1 (Hsa)
- Hdac3 (histone deacetylase 3): marker via orthology, IEA based on HDAC3 (Hsa)
- Hfe (homeostatic iron regulator): implicated via orthology, IEA based on HFE (Hsa)
- Hif1a (hypoxia inducible factor 1, alpha subunit): marker via orthology, IEA based on HIF1A (Hsa)
- Hmga2 (high mobility group AT-hook 2): implicated via orthology, IEA based on HMGA2 (Hsa)
- Htra2 (HtrA serine peptidase 2): marker via orthology, IEA based on HTRA2 (Hsa)
- Icam1 (intercellular adhesion molecule 1): marker via orthology, IEA based on ICAM1 (Hsa)
- Il10 (interleukin 10): marker via orthology, IEA based on IL10 (Hsa)
- Ilk (integrin linked kinase): marker via orthology, IEA based on ILK (Hsa)
- Itga8 (integrin alpha 8): implicated via orthology, IEA based on ITGA8 (Hsa)
- Jak1 (Janus kinase 1): implicated via orthology, IEA based on JAK1 (Hsa)
- Jup (junction plakoglobin): implicated via orthology, IEA based on JUP (Hsa)
- Klk10 (kallikrein related-peptidase 10): marker via orthology, IEA based on KLK10 (Hsa)
- Klk4 (kallikrein related-peptidase 4 (prostase, enamel matrix, prostate)): marker via orthology, IEA based on KLK4 (Hsa)
- Klk6 (kallikrein related-peptidase 6): marker via orthology, IEA based on KLK6 (Hsa)
- Lef1 (lymphoid enhancer binding factor 1): implicated via orthology, IEA based on LEF1 (Hsa)
- Mbl2 (mannose-binding lectin (protein C) 2): marker via orthology, IEA based on MBL2 (Hsa) | implicated via orthology, IEA based on MBL2 (Hsa)
- Met (met proto-oncogene, receptor tyrosine kinase): marker via orthology, IEA based on MET (Hsa)
- Mir488 (microRNA 488): marker via orthology, IEA based on MIR488 (Hsa)
- Mmp1a (matrix metallopeptidase 1a (interstitial collagenase)): implicated via orthology, IEA based on MMP1 (Hsa)
- Mmp1b (matrix metallopeptidase 1b (interstitial collagenase)): implicated via orthology, IEA based on MMP1 (Hsa)
- Mmp8 (matrix metallopeptidase 8): marker via orthology, IEA based on MMP8 (Hsa)
- Mre11a (MRE11A homolog A, double strand break repair nuclease): implicated via orthology, IEA based on MRE11 (Sce)
- Msh2 (mutS homolog 2): implicated via orthology, IEA based on MSH2 (Sce)
- Msh6 (mutS homolog 6): implicated via orthology, IEA based on MSH6 (Sce)
- Msln (mesothelin): implicated via orthology, IEA based on MSLN (Hsa)
- Muc16 (mucin 16): implicated via orthology, IEA based on MUC16 (Hsa)
- Myo6 (myosin VI): implicated via orthology, IEA based on MYO6 (Hsa)
- Nasp (nuclear autoantigenic sperm protein (histone-binding)): marker via orthology, IEA based on NASP (Hsa)
- Nbn (nibrin): implicated via orthology, IEA based on NBN (Hsa)
- Nme1 (NME/NM23 nucleoside diphosphate kinase 1): marker via orthology, IEA based on NME1 (Hsa)
- Nme2 (NME/NM23 nucleoside diphosphate kinase 2): marker via orthology, IEA based on NME2 (Hsa)
- Nod2 (nucleotide-binding oligomerization domain containing 2): implicated via orthology, IEA based on NOD2 (Hsa)
- Nos3 (nitric oxide synthase 3, endothelial cell): implicated via orthology, IEA based on NOS3 (Hsa)
- Nrg1 (neuregulin 1): marker via orthology, IEA based on NRG1 (Hsa)
- Ogg1 (8-oxoguanine DNA-glycosylase 1): implicated via orthology, IEA based on OGG1 (Hsa)
- Opcml (opioid binding protein/cell adhesion molecule-like): implicated via orthology, IEA based on OPCML (Hsa)
- Ovca2 (candidate tumor suppressor in ovarian cancer 2): marker via orthology, IEA based on OVCA2 (Hsa)
- Pbp2 (phosphatidylethanolamine binding protein 2): marker via orthology, IEA based on PEBP1 (Hsa)
- Pebp1 (phosphatidylethanolamine binding protein 1): marker via orthology, IEA based on PEBP1 (Hsa)
- Pecam1 (platelet/endothelial cell adhesion molecule 1): marker via orthology, IEA based on PECAM1 (Hsa)
- Pik3ca (phosphatidylinositol-4,5-bisphosphate 3-kinase catalytic subunit alpha): implicated via orthology, IEA based on PIK3CA (Hsa)
- Pms2 (PMS1 homolog2, mismatch repair system component): implicated via orthology, IEA based on PMS2 (Hsa)
- Pole (polymerase (DNA directed), epsilon): implicated via orthology, IEA based on POL2 (Sce)
- Pot1a (protection of telomeres 1A): implicated via orthology, IEA based on POT1 (Hsa)
- Pot1b (protection of telomeres 1B): implicated via orthology, IEA based on POT1 (Hsa)
- Prkca (protein kinase C, alpha): implicated via orthology, IEA based on PRKCA (Hsa)
- Prkn (parkin RBR E3 ubiquitin protein ligase): implicated via orthology, IEA based on PRKN (Hsa)
- Prss8 (serine protease 8 (prostasin)): marker via orthology, IEA based on PRSS8 (Hsa)
- Pten (phosphatase and tensin homolog): implicated via orthology, IEA based on PTEN (Hsa)
- Ptgs1 (prostaglandin-endoperoxide synthase 1): marker via orthology, IEA based on PTGS1 (Hsa)
- Rad51 (RAD51 recombinase): implicated via orthology, IEA based on RAD51 (Hsa)
- Rassf1 (Ras association (RalGDS/AF-6) domain family member 1): implicated via orthology, IEA based on RASSF1 (Hsa)
- Runx3 (runt related transcription factor 3): implicated via orthology, IEA based on RUNX3 (Hsa)
- Serpinc1 (serine (or cysteine) peptidase inhibitor, clade C (antithrombin), member 1): marker via orthology, IEA based on Serpinc1 (Rno)
- Sfn (stratifin): marker via orthology, IEA based on SFN (Hsa)
- Shmt1 (serine hydroxymethyltransferase 1 (soluble)): marker via orthology, IEA based on SHMT1 (Hsa)
- Slco1b2 (solute carrier organic anion transporter family, member 1b2): marker via orthology, IEA based on SLCO1B3 (Hsa)
- Smad2 (SMAD family member 2): implicated via orthology, IEA based on SMAD2 (Hsa)
- Smad4 (SMAD family member 4): implicated via orthology, IEA based on SMAD4 (Hsa)
- Sod2 (superoxide dismutase 2, mitochondrial): implicated via orthology, IEA based on SOD2 (Hsa)
- Spdef (SAM pointed domain containing ets transcription factor): marker via orthology, IEA based on SPDEF (Hsa)
- Spint1 (serine protease inhibitor, Kunitz type 1): marker via orthology, IEA based on SPINT1 (Hsa)
- Stat3 (signal transducer and activator of transcription 3): implicated via orthology, IEA based on STAT3 (Hsa)
- Tbx3 (T-box 3): marker via orthology, IEA based on TBX3 (Hsa)
- Tff1 (trefoil factor 1): marker via orthology, IEA based on TFF1 (Hsa)
- Tfrc (transferrin receptor): implicated via orthology, IEA based on TFRC (Hsa)
- Timp1 (tissue inhibitor of metalloproteinase 1): marker via orthology, IEA based on TIMP1 (Hsa)
- Tnf (tumor necrosis factor): marker via orthology, IEA based on TNF (Hsa)
- Tnfrsf1a (tumor necrosis factor receptor superfamily, member 1a): marker via orthology, IEA based on TNFRSF1A (Hsa)
- Tnfrsf1b (tumor necrosis factor receptor superfamily, member 1b): marker via orthology, IEA based on TNFRSF1B (Hsa)
- Tsg101 (tumor susceptibility gene 101): marker via orthology, IEA based on TSG101 (Hsa)
- Tubb1 (tubulin, beta 1 class VI): implicated via orthology, IEA based on TUB2 (Sce)
- Tubb2a (tubulin, beta 2A class IIA): implicated via orthology, IEA based on TUB2 (Sce)
- Tubb2b (tubulin, beta 2B class IIB): implicated via orthology, IEA based on TUB2 (Sce)
- Tubb3 (tubulin, beta 3 class III): implicated via orthology, IEA based on TUB2 (Sce)
- Tubb4a (tubulin, beta 4A class IVA): implicated via orthology, IEA based on TUB2 (Sce)
- Tubb4b (tubulin, beta 4B class IVB): implicated via orthology, IEA based on TUB2 (Sce)
- Tubb5 (tubulin, beta 5 class I): implicated via orthology, IEA based on TUB2 (Sce)
- Tubb6 (tubulin, beta 6 class V): implicated via orthology, IEA based on TUB2 (Sce)
- Tymp (thymidine phosphorylase): marker via orthology, IEA based on TYMP (Hsa)
- Ube2i (ubiquitin-conjugating enzyme E2I): marker via orthology, IEA based on UBE2I (Hsa)
- Ugt1a1 (UDP glucuronosyltransferase 1 family, polypeptide A1): implicated via orthology, IEA based on UGT1A1 (Hsa)
- Utrn (utrophin): marker via orthology, IEA based on UTRN (Hsa)
- Vegfc (vascular endothelial growth factor C): marker via orthology, IEA based on VEGFC (Hsa)
- Wrap53 (WD repeat containing, antisense to Trp53): implicated via orthology, IEA based on WRAP53 (Hsa) | marker via orthology, IEA based on WRAP53 (Hsa)
- Wwtr1 (WW domain containing transcription regulator 1): implicated via orthology, IEA based on yki (Dme)
- Yap1 (yes-associated protein 1): implicated via orthology, IEA based on YAP1 (Hsa), yki (Dme)

Shown not to apply (1):
- Pik3ca : not implicated, TAS (Tg(Amhr2-Pik3ca*,-GFP)#Lzh) PMID:19172191

Further genes annotated to more specific terms (98):
Akap6, Akt2, Amh, Amhr2, Arhgef10l, Arid1a, Aspm, Bmp7, Brd7, Bsg, Cabin1, Cap1, Cap2, Casp6, Cav1, Ccnb1, Ccnd1, Ccnd2, Ccnd3, Ccne1, Ccr3, Ccr5, Cd44, Cdkn2a, Cdkn2b,
Cyp24a1, Daxx, Dusp1, Edn1, Ehf, Ercc2, Fancf, Fgfr2, Fhit, Foxl2, Fshr, Fubp1, Gstm1, Gstm2, Gstm3, Gstm6, Gstt1, H19, Hras, Il13, Inha, Kif1b, Kiss1, Kit, Klk13,
Kras, L1cam, Letmd1, Lhcgr, Map2k1, Map2k4, Map2k6, Mgmt, Mir23b, Mmp13, mt-Cytb, Mtus1, Ncam1, Ncoa4, Nras, Ntm, Pak1, Palb2, Plk1, Plk3, Pou5f1, Pramel13, Prkar2b, Prkci, Prkcz,
Ptges, Ptgs2, Ptk2, Rad51c, Rad51d, Rhoa, Rhoc, Sall4, Sgk1, Six1, Socs1, Socs2, Sparc, Spink1, Srsf3, St14, Stk11, Tab2, Timp4, Trp53, Vegfa, Vegfd, Wt1
